Gene set: KARPAS-231
Species: Homo sapiens
Database: Harmonizome dataset COSMIC Cell Line Gene CNV Profiles
Set type: cell line
Association: gene-cell line associations by copy number variation of gene across cell lines
Measurement: copy number variation by microarray

High copy number (6):
- LINC00938 (long independently transcribed non-coding RNA 938)
- SLC38A2 (solute carrier family 38 member 2)
- SCAF11 (SR-related CTD associated factor 11)
- ARID2 (AT-rich interaction domain 2)
- SLC38A1 (solute carrier family 38 member 1)
- SLC38A4 (solute carrier family 38 member 4)

Low copy number (15):
- IGLL5 (immunoglobulin lambda like polypeptide 5)
- ZNF280A (zinc finger protein 280A)
- ZNF280B (zinc finger protein 280B)
- PRAME (PRAME nuclear receptor transcriptional regulator)
- LOC648691
- POM121L1P (POM121 transmembrane nucleoporin like 1, pseudogene)
- GGTLC2 (gamma-glutamyltransferase light chain 2)
- BCR (BCR activator of RhoGEF and GTPase)
- OR2T34 (olfactory receptor family 2 subfamily T member 34)
- MIR650 (microRNA 650)
- TRDC (T cell receptor delta constant)
- OR2T11 (olfactory receptor family 2 subfamily T member 11)
- OR2T10 (olfactory receptor family 2 subfamily T member 10)
- CFHR3 (complement factor H related 3)
- CFHR1 (complement factor H related 1)
